AP endonuclease 1 (APEX1)
Therapeutic Target Database, clinical trial target

Gene: APEX1
Synonyms: Redox factor-1; REF1; REF-1; HAP1; DNA-(apurinic or apyrimidinic site) lyase; Apurinic-apyrimidinic endonuclease 1; APX; APEX nuclease; APEX; APEN; APE1; APE-1; APE
Class: Alpha-carbonic anhydrase
EC number: EC 3.1.-.-
Function: Multifunctional protein that plays a central role in the cellular response to oxidative stress. The two major activities of APEX1 are DNA repair and redox regulation of transcriptional factors. Functions as a apurinic/apyrimidinic (AP) endodeoxyribonuclease in the DNA base excision repair (BER) pathway of DNA lesions induced by oxidative and alkylating agents. Initiates repair of AP sites in DNA by catalyzing hydrolytic incision of the phosphodiester backbone immediately adjacent to the damage, generating a single-strand break with 5'-deoxyribose phosphate and 3'-hydroxyl ends. Does also incise at AP sites in the DNA strand of DNA/RNA hybrids, single-stranded DNA regions of R-loop structures, and single-stranded RNA molecules. Has a 3'-5' exoribonuclease activity on mismatched deoxyribonucleotides at the 3' termini of nicked or gapped DNA molecules during short-patch BER. Possesses a DNA 3' phosphodiesterase activity capable of removing lesions (such as phosphoglycolate) blocking the 3' side of DNA strand breaks. May also play a role in the epigenetic regulation of gene expression by participating in DNA demethylation. Acts as a loading factor for POLB onto non-incised AP sites in DNA and stimulates the 5'-terminal deoxyribose 5'-phosphate (dRp) excision activity of POLB. Plays a role in the protection from granzymes-mediated cellular repair leading to cell death. Also involved in the DNA cleavage step of class switch recombination (CSR). On the other hand, APEX1 also exerts reversible nuclear redox activity to regulate DNA binding affinity and transcriptional activity of transcriptional factors by controlling the redox status of their DNA-binding domain, such as the FOS/JUN AP-1 complex after exposure to IR. Involved in calcium-dependent down-regulation of parathyroid hormone (PTH) expression by binding to negative calcium response elements (nCaREs). Together with HNRNPL or the dimer XRCC5/XRCC6, associates with nCaRE, acting as an activator of transcriptional repression. Stimulates the YBX1-mediated MDR1 promoter activity, when acetylated at Lys-6 and Lys-7, leading to drug resistance. Acts also as an endoribonuclease involved in the control of single-stranded RNA metabolism. Plays a role in regulating MYC mRNA turnover by preferentially cleaving in between UA and CA dinucleotides of the MYC coding region determinant (CRD). In association with NMD1, plays a role in the rRNA quality control process during cell cycle progression. Associates, together with YBX1, on the MDR1 promoter. Together with NPM1, associates with rRNA. Binds DNA and RNA.

Drugs by highest clinical status
Phase 2: APX3330
Phase 1: APX-3330 (inhibitor)
Investigative: 5-fluoro-1H-indole-2-carboxylic acid (inhibitor); 1,3-bis(1,3-benzothiazol-2-ylthio)acetone (inhibitor); 3-benzofuran-2-yl-2-benzothiazol-2-yl-3-oxo-propanenitrile (inhibitor)
